GO term: zygotic specification of dorsal/ventral axis
Species: Drosophila melanogaster
Database: Gene Ontology annotations
Description: The specification of the dorsal/ventral axis of the embryo, through the products of genes expressed in the zygote.
Identifier: GO:0007352
Parent terms: is a embryonic axis specification; is a dorsal/ventral axis specification
Aspect: biological process
Evidence codes: IMP mutant phenotype

Genes annotated directly (2):
- dpp (decapentaplegic): involved in, IMP PMID:3123323
- pll (pelle): involved in, IMP PMID:6434989
